Gene-disease associations from all sources, text mining included, DisGeNET
Organism: Homo sapiens
Each line gives the genes, then the name.

TM4SF20, NOP9 -> SPECIFIC LANGUAGE IMPAIRMENT 5
SEPTIN12 -> SPERMATOGENIC FAILURE 10
KLHL10 -> SPERMATOGENIC FAILURE 11
NANOS1 -> SPERMATOGENIC FAILURE 12
TAF4B -> SPERMATOGENIC FAILURE 13
ZMYND15 -> SPERMATOGENIC FAILURE 14
SYCE1, CYP2E1 -> SPERMATOGENIC FAILURE 15
SUN5, PMFBP1, NR2E1, DNAJB13 -> SPERMATOGENIC FAILURE 16
PLCZ1 -> SPERMATOGENIC FAILURE 17
DNAH1 -> SPERMATOGENIC FAILURE 18
CFAP43 -> SPERMATOGENIC FAILURE 19
CFAP44 -> SPERMATOGENIC FAILURE 20
BRDT -> SPERMATOGENIC FAILURE 21
MEIOB -> SPERMATOGENIC FAILURE 22
TEX14 -> SPERMATOGENIC FAILURE 23
CFAP69 -> SPERMATOGENIC FAILURE 24
TEX15 -> SPERMATOGENIC FAILURE 25
AK7 -> SPERMATOGENIC FAILURE 27
FANCM -> SPERMATOGENIC FAILURE 28
SLC26A8 -> SPERMATOGENIC FAILURE 3
PMFBP1, SUN5 -> SPERMATOGENIC FAILURE 31
SOHLH1 -> SPERMATOGENIC FAILURE 32
WDR66 -> SPERMATOGENIC FAILURE 33
FSIP2, FSIP2-AS1 -> SPERMATOGENIC FAILURE 34
NR5A1 -> SPERMATOGENIC FAILURE 8
DPY19L2, KIT, SPATA16, WBP2NL -> SPERMATOGENIC FAILURE 9
DAZL -> SPERMATOGENIC FAILURE, SUSCEPTIBILITY TO
TEX11 -> SPERMATOGENIC FAILURE, X-LINKED, 2
ANK1 -> SPHEROCYTOSIS, TYPE 1, AUTOSOMAL RECESSIVE
SPTA1 -> SPHEROCYTOSIS, TYPE 3 (disorder)
TRIP4 -> SPINAL MUSCULAR ATROPHY WITH CONGENITAL BONE FRACTURES 1
ASCC1 -> SPINAL MUSCULAR ATROPHY WITH CONGENITAL BONE FRACTURES 2
DNAJB2 -> SPINAL MUSCULAR ATROPHY, DISTAL, AUTOSOMAL RECESSIVE, 5
TRPV4 -> SPINAL MUSCULAR ATROPHY, DISTAL, CONGENITAL NONPROGRESSIVE (disorder)
CHCHD10 -> SPINAL MUSCULAR ATROPHY, JOKELA TYPE
VAPB -> SPINAL MUSCULAR ATROPHY, LATE-ONSET, FINKEL TYPE
BICD2 -> SPINAL MUSCULAR ATROPHY, LOWER EXTREMITY-PREDOMINANT, 2A, CHILDHOOD ONSET, AUTOSOMAL DOMINANT
BICD2 -> SPINAL MUSCULAR ATROPHY, LOWER EXTREMITY-PREDOMINANT, 2B, PRENATAL ONSET, AUTOSOMAL DOMINANT
SMN2 -> SPINAL MUSCULAR ATROPHY, MODIFIER OF
SMN1, SMN2 -> SPINAL MUSCULAR ATROPHY, TYPE IV
